# chemical compound accumulation: decreased ((1->3)-beta-D-glucan)

Organism: Saccharomyces cerevisiae S288C
Source: Saccharomyces Genome Database phenotype annotations

Genes whose perturbation gives this phenotype (4):
- FKS1 (1,3-beta-D-glucan synthase): null, classical genetics, decrease in the levels of β-1,3-glucan using aniline blue staining PMID:33683362; null, classical genetics, reduction in the levels of cell wall (1->3)-beta-D-glucan relative to wt PMID:36949198; conditional, classical genetics, reduction in the levels of β-1,3-glucan in the cell wall, especially in the bud where cell wall synt PMID:42441850
- MCD1 (kleisin alpha): conditional, classical genetics, elevated temperature (37°C), slight reduction in the levels of β-1,3-glucan using aniline blue staining PMID:33683362
- PBR1 (putative oxidoreductase): conditional, classical genetics, reduction in the levels of β-1,3-glucan in the cell wall, especially in the bud where cell wall synt PMID:42441850
- SMI1 (Smi1p): reduction of function, classical genetics PMID:8289782

Parent terms: is a chemical compound accumulation: decreased
